Set: WDR26
Species: Homo sapiens
Database: Harmonizome dataset NURSA Protein-Protein Interactions
Description: WD repeat domain 26. This gene encodes a member of the WD repeat protein family. WD repeats are minimally conserved regions of approximately 40 amino acids typically bracketed by gly-his and trp-asp (GH-WD), which may facilitate formation of heterotrimeric or multiprotein complexes. Members of this family are involved in a variety of cellular processes, including cell cycle progression, signal transduction, apoptosis, and gene regulation. Two transcript variants encoding two different isoforms have been found for this gene. [provided by RefSeq, Jul 2008] (NCBI Entrez Gene Database, 80232)
Link: http://www.ncbi.nlm.nih.gov/gene/80232
Set type: interacting protein
Association: protein-protein associations by co-occurrence of proteins in complexes recovered using IP-MS
Measurement: protein complex by immuno-precipitation followed by mass spectrometry

Genes (3):
RANBP9, RANBP10, GID8
